# EIF2AK2 (eukaryotic translation initiation factor 2 alpha kinase 2)

Organism: Homo sapiens
Source: KEA3, Cheng.KSIN library
Content: kinase-substrate interactions compiled by Cheng and colleagues

Substrates (9):
- CDK1 (cyclin dependent kinase 1)
- CHEK2 (checkpoint kinase 2)
- EIF2S1 (eukaryotic translation initiation factor 2 subunit alpha)
- MAPT (microtubule associated protein tau)
- NFKBIA (NFKB inhibitor alpha)
- PLK1 (polo like kinase 1)
- PPP2R5A (protein phosphatase 2 regulatory subunit B'alpha)
- PRKCD (protein kinase C delta)
- TP53 (tumor protein p53)
